Organism: Sus scrofa
Source: Gene Ontology annotations
Aspect: biological process
Evidence codes: IEA electronic annotation

Genes annotated directly (1):
- ATOH1 (atonal bHLH transcription factor 1): involved in, IEA

GO term: positive regulation of inner ear receptor cell differentiation
Any process that activates or increases the frequency, rate or extent of inner ear receptor cell differentiation.
Identifier: GO:2000982
Synonyms: positive regulation of inner ear hair cell differentiation
Parent terms: is a positive regulation of mechanoreceptor differentiation; is a regulation of inner ear receptor cell differentiation
Regulates: positively regulates inner ear receptor cell differentiation
